Relations of Homo sapiens IL1RL2 in curated interaction databases, through Pathway Commons

IL1RL2 interacts with ACTB (IntAct/BioGRID) [PMID 28514442]; DNAJC6 (IntAct/BioGRID) [PMID 28514442, 33961781]; GET4 (IntAct/BioGRID) [PMID 28514442, 33961781]; IL18 (HPRD) [PMID 9325300]; IL1RAP (BioGRID) [PMID 27307043]; MICAL1 (IntAct/BioGRID) [PMID 28514442]; MYD88 (BioGRID) [PMID 27307043]; MYO1F (IntAct/BioGRID) [PMID 28514442]; OTUB1 (BioGRID) [PMID 29176319]; POTEI (IntAct/BioGRID) [PMID 28514442, 33961781]; PRKN (BioGRID) [PMID 35256949]; RNF125 (BioGRID) [PMID 29176319]; STAMBP (BioGRID) [PMID 29176319]; TOLLIP (BioGRID) [PMID 26269592]; USP2 (BioGRID) [PMID 29176319].